PMC2820080 F5
Homo sapiens, Enrichr library PFOCR Pathways 2023

Study: PMC2820080
Set type: genes read from a pathway figure of a published paper
Resource: https://pfocr.wikipathways.org/

Genes (9):
- PCX
- ALDOC (aldolase, fructose-bisphosphate C)
- PSMD2 (proteasome 26S subunit ubiquitin receptor, non-ATPase 2)
- PHYHIP (phytanoyl-CoA 2-hydroxylase interacting protein)
- RARRES2 (retinoic acid receptor responder 2)
- PC (pyruvate carboxylase)
- ECE2 (endothelin converting enzyme 2)
- IDS (iduronate 2-sulfatase)
- PLAT (plasminogen activator, tissue type)
